Gene list: DIPYRIDAMOLE
Species: Homo sapiens
Database: Harmonizome dataset DGIdb Drug Targets 2026
Description: A pyrimidopyrimidine that is 2,2',2'',2'''-(pyrimido[5,4-d]pyrimidine-2,6-diyldinitrilo)tetraethanol substituted by piperidin-1-yl groups at positions 4 and 8 respectively. A vasodilator agent, it inhibits the formation of blood clots. (Chemical Entities of Biological Interest Ontology, CHEBI_4653)
Link: https://dgidb.org/results?searchType=drug&searchTerms=DIPYRIDAMOLE
Set type: drug
Association: protein-drug associations by data aggregation and curation
Measurement: association by data aggregation

Genes (50):
- PDE8B (phosphodiesterase 8B)
- PDE6H (phosphodiesterase 6H)
- PDE8A (phosphodiesterase 8A)
- PDE6D (phosphodiesterase 6D)
- PDE6G (phosphodiesterase 6G)
- PDE6B (phosphodiesterase 6B)
- PDE6A (phosphodiesterase 6A)
- PDE7B (phosphodiesterase 7B)
- PDE6C (phosphodiesterase 6C)
- PDE1B (phosphodiesterase 1B)
- PDE1A (phosphodiesterase 1A)
- PDE7A (phosphodiesterase 7A)
- PDE1C (phosphodiesterase 1C)
- PDE9A (phosphodiesterase 9A)
- PDE5A (phosphodiesterase 5A)
- PDE2A (phosphodiesterase 2A)
- SLC29A4 (solute carrier family 29 member 4)
- ADA (adenosine deaminase)
- TSG101 (tumor susceptibility 101)
- SLC29A1 (solute carrier family 29 member 1 (Augustine blood group))
- PDE3B (phosphodiesterase 3B)
- PDE4A (phosphodiesterase 4A)
- PDE3A (phosphodiesterase 3A)
- ABCC1 (ATP binding cassette subfamily C member 1 (ABCC1 blood group))
- SLC2A4 (solute carrier family 2 member 4)
- PDE4C (phosphodiesterase 4C)
- RAPGEF3 (Rap guanine nucleotide exchange factor 3)
- CXCL8 (C-X-C motif chemokine ligand 8)
- RAPGEF4 (Rap guanine nucleotide exchange factor 4)
- HSP90AB1 (heat shock protein 90 alpha family class B member 1)
- PDE4B (phosphodiesterase 4B)
- ALOX15B (arachidonate 15-lipoxygenase type B)
- PDE4D (phosphodiesterase 4D)
- ATM (ATM serine/threonine kinase)
- BRCA1 (BRCA1 DNA repair associated)
- TSHR (thyroid stimulating hormone receptor)
- THRB (thyroid hormone receptor beta)
- KAT2A (lysine acetyltransferase 2A)
- HSP90AA1 (heat shock protein 90 alpha family class A member 1)
- DRD1 (dopamine receptor D1)
- PLK1 (polo like kinase 1)
- USP1 (ubiquitin specific peptidase 1)
- ATAD5 (ATPase family AAA domain containing 5)
- HSD17B10 (hydroxysteroid 17-beta dehydrogenase 10)
- CYP2C9 (cytochrome P450 family 2 subfamily C member 9)
- CYP2C19 (cytochrome P450 family 2 subfamily C member 19)
- GMNN (geminin DNA replication inhibitor)
- CYP2D6 (cytochrome P450 family 2 subfamily D member 6 (gene/pseudogene))
- EHMT2 (euchromatic histone lysine methyltransferase 2)
- CYP3A4 (cytochrome P450 family 3 subfamily A member 4)
